Apodemus sylvaticus: curated Gene Ontology annotations
Source: UniProt-GOA
Evidence codes: ISS sequence or structural similarity

mitochondrial inner membrane (cellular component, GO:0005743)
- MT-CO2 (Cytochrome c oxidase subunit 2): located in, ISS
- MT-CYB (Cytochrome b): located in, ISS

respiratory chain complex IV (cellular component, GO:0045277)
- MT-CO2: part of, ISS

cytochrome-c oxidase activity (molecular function, GO:0004129)
- MT-CO2: enables, ISS; contributes to, ISS
